# olfactory placode formation

Organism: Danio rerio
Source: FishEnrichr library Phenotype GeneRIF Predicted zscore
Set type: genes predicted for the term from their co-expression with genes already linked to it

Genes (98):
- ackr3b (atypical chemokine receptor 3b)
- ajuba (ajuba LIM protein)
- angptl2b (angiopoietin like 2b)
- ascl1b (achaete-scute family bHLH transcription factor 1b)
- atoh1a (atonal bHLH transcription factor 1a)
- bmp2a (bone morphogenetic protein 2a)
- boc (BOC cell adhesion associated, oncogene regulated)
- canx (calnexin)
- cav1 (caveolin 1)
- ccndx (cyclin Dx)
- cdc14aa (cell division cycle 14Aa)
- cdkl1 (cyclin dependent kinase like 1 (CDC2 related kinase))
- cdkn1ca (cyclin dependent kinase inhibitor 1Ca)
- cdon (cell adhesion associated, oncogene regulated)
- cemip2 (cell migration inducing hyaluronidase 2)
- cetn4 (centrin 4)
- cfap53 (cilia and flagella associated protein 53)
- cfl1l (cofilin 1 (non-muscle), like)
- cnn2 (calponin 2)
- col18a1a (collagen type XVIII alpha 1 chain a)
- col1a1a (collagen, type I, alpha 1a)
- col1a1b (collagen, type I, alpha 1b)
- col4a5 (collagen type IV alpha 5 chain)
- col4a6 (collagen, type IV, alpha 6)
- creb3l2 (cAMP responsive element binding protein 3 like 2)
- cxcl12b (C-X-C motif chemokine ligand 12b)
- cyp26c1 (cytochrome P450 family 26 subfamily C member 1)
- daw1 (dynein assembly factor with WD repeats 1)
- dbx1b (developing brain homeobox 1b)
- dla (deltaA)
- dld (deltaD)
- dlx2a (distal-less homeobox 2a)
- dlx3b (distal-less homeobox 3b)
- dlx5a (distal-less homeobox 5a)
- drc4 (dynein regulatory complex subunit 4)
- ebf2 (EBF transcription factor 2)
- ehd1b (EH domain containing 1b)
- ephb4b (eph receptor B4b)
- ewsr1a (EWS RNA binding protein 1a)
- fgfr2 (fibroblast growth factor receptor 2)
- foxc1b (forkhead box C1b)
- foxj1a (forkhead box J1a)
- frem1b (Fras1 related extracellular matrix 1b)
- fzd2 (frizzled class receptor 2)
- fzd7a (frizzled class receptor 7a)
- gbx2 (gastrulation brain homeobox 2)
- gli1 (GLI family zinc finger 1)
- gli2a (GLI family zinc finger 2a)
- gli2b (GLI family zinc finger 2b)
- hapln1a (hyaluronan and proteoglycan link protein 1a)
- her12 (hairy-related 12)
- her2 (hairy-related 2)
- her8a (hairy-related 8a)
- hey1 (hes related family bHLH transcription factor with YRPW motif 1)
- hoxd4a (homeobox D4a)
- isl2a (ISL LIM homeobox 2a)
- itga8 (integrin subunit alpha 8)
- jupa (junction plakoglobin a)
- lamb1a (laminin subunit beta 1a)
- lfng (LFNG O-fucosylpeptide 3-beta-N-acetylglucosaminyltransferase)
- lum (lumican)
- mdka (midkine a)
- meis3 (myeloid ecotropic viral integration site 3)
- meox1 (mesenchyme homeobox 1)
- mmp14a (matrix metallopeptidase 14a (membrane-inserted))
- mmp14b (matrix metallopeptidase 14b (membrane-inserted))
- naca (nascent polypeptide associated complex subunit alpha)
- net1 (neuroepithelial cell transforming 1)
- notch3 (notch receptor 3)
- nr2e1 (nuclear receptor subfamily 2, group E, member 1)
- nrarpa (NOTCH regulated ankyrin repeat protein a)
- nusap1 (nucleolar and spindle associated protein 1)
- oc90 (otoconin 90)
- olig4 (oligodendrocyte transcription factor 4)
- pax9 (paired box 9)
- pdgfra (platelet-derived growth factor receptor, alpha polypeptide)
- pitx3 (paired-like homeodomain 3)
- plod1a (procollagen-lysine, 2-oxoglutarate 5-dioxygenase 1a)
- prdm12b (PR domain containing 12b)
- rpl22 (ribosomal protein L22)
- rpl36 (ribosomal protein L36)
- rpl5a (ribosomal protein L5a)
- rps19 (ribosomal protein S19)
- sec31a (SEC31 homolog A, COPII coat complex component)
- selenoh (selenoprotein H)
- serpinh1b (serpin peptidase inhibitor, clade H (heat shock protein 47), member 1b)
- smad1 (SMAD family member 1)
- smo (smoothened, frizzled class receptor)
- sox5 (SRY-box transcription factor 5)
- sp9 (sp9 transcription factor)
- tfap2a (transcription factor AP-2 alpha)
- tp63 (tumor protein p63)
- wls (Wnt ligand secretion mediator)
- wnt5b (wingless-type MMTV integration site family, member 5b)
- yap1 (Yes1 associated transcriptional regulator)
- ybx1 (Y box binding protein 1)
- zbtb16a (zinc finger and BTB domain containing 16a)
- znf503 (zinc finger protein 503)
